Organism: Rattus norvegicus
Source: Gene Ontology annotations
Aspect: biological process
Evidence codes: IBA biological aspect of ancestor; IEA electronic annotation; IMP mutant phenotype; ISO sequence orthology; ISS sequence or structural similarity

Genes annotated directly (6):
- Atcay (ATCAY kinesin light chain interacting caytaxin): involved in, IMP PMID:19861499
- Hap1 (huntingtin-associated protein 1): involved in, IBA
- Msto1: involved in, IEA; ISO
- Mtm1 (myotubularin 1): acts upstream of or within, ISO | involved in, ISS; IBA; ISO
- Slc4a5 (solute carrier family 4 member 5): acts upstream of or within, ISO
- Trak2 (trafficking kinesin protein 2): involved in, IBA

Further genes annotated to more specific terms (19):
- Mfn1 (mitofusin 1)
- Armc1 (armadillo repeat containing 1)
- Dnm1l (dynamin 1-like)
- Tspan9 (tetraspanin 9)
- Mfn2 (mitofusin 2)
- Lrrk2 (leucine-rich repeat kinase 2)
- Pkd1 (polycystin 1, transient receptor potential channel interacting)
- Dynll1 (dynein light chain LC8-type 1)
- Cluh (CLUH binding protein of NUMT mRNA)
- Kif5b (kinesin family member 5B)
- Mapt (microtubule-associated protein tau)
- Kat2a (lysine acetyltransferase 2A)
- Myo19 (myosin XIX)
- Epcip (exosomal polycystin 1 interacting protein)
- Synj2bp (synaptojanin 2 binding protein)
- Tspan4 (tetraspanin 4)
- Opa1 (OPA1, mitochondrial dynamin like GTPase)
- Ogt (O-linked N-acetylglucosamine (GlcNAc) transferase)
- Bhlha15 (basic helix-loop-helix family, member a15)

GO term: mitochondrion distribution
Any process that establishes the spatial arrangement of mitochondria between and within cells.
Identifier: GO:0048311
Synonyms: distribution of mitochondria; mitochondrial distribution
Parent terms: is a mitochondrion localization
Child terms with annotated genes: intracellular distribution of mitochondria (12); mitocytosis (8)
